Organism: Homo sapiens
Source: miEAA, miRPathDB GO Cellular component mature

microRNAs (9):
hsa-miR-548ay-3p, hsa-miR-181b-5p, hsa-miR-3064-5p, hsa-miR-633, hsa-miR-548at-3p, hsa-miR-218-5p, hsa-miR-548as-3p, hsa-miR-6504-5p, hsa-miR-15a-5p

microRNA set: PRC1 complex
